Organism: Homo sapiens
Source: Harmonizome dataset Pathway Commons Protein-Protein Interactions
Set type: interacting protein
Association: protein-protein associations from low-throughput or high-throughput protein-protein interaction data
Measurement: association by data aggregation

Genes (16):
- BIRC5 (baculoviral IAP repeat containing 5)
- CAPN1 (calpain 1)
- CAPN2 (calpain 2)
- CBL (Cbl proto-oncogene)
- COPS5 (COP9 signalosome subunit 5)
- CTSG (cathepsin G)
- ELANE (elastase, neutrophil expressed)
- F2 (coagulation factor II, thrombin)
- GPRASP1 (G protein-coupled receptor associated sorting protein 1)
- PLG (plasminogen)
- PRTN3 (proteinase 3)
- ST14 (ST14 transmembrane serine protease matriptase)
- TLR4 (toll like receptor 4)
- TMED10 (transmembrane p24 trafficking protein 10)
- TMED2 (transmembrane p24 trafficking protein 2)
- UBC (ubiquitin C)

Gene list: F2RL1
coagulation factor II (thrombin) receptor-like 1. Coagulation factor II (thrombin) receptor-like 1 (F2RL1) is a member of the large family of 7-transmembrane-region receptors that couple to guanosine-nucleotide-binding proteins. F2RL1 is also a member of the protease-activated receptor family. It is activated by trypsin, but not by thrombin. It is activated by proteolytic cleavage of its extracellular amino terminus. The new amino terminus functions as a tethered ligand and activates the receptor. The F2RL1 gene contains two exons and is widely expressed in human tissues. The predicted protein sequence is 83% identical to the mouse receptor sequence. [provided by RefSeq, Jul 2008] (NCBI Entrez Gene Database, 2150)
Link: http://www.ncbi.nlm.nih.gov/gene/2150
